Organism: Homo sapiens
Source: MSigDB 2026.2.Hs, GO molecular function

Members (230):
A2M, A2ML1, ABCA2, ADRM1, AGT, AHSG, AIM2, AMBP, ANOS1, ANXA2, APAF1, APH1A, APH1B, APLP2, APP, ARRB1, ATP2A3, BAD, BCL2L13, BEX3, BIN1, BIRC6, BIRC7, BIRC8, BST2,
C3, C3P1, C4A, C4B, C5, CAPN2, CARD16, CARD8, CASP1, CASP8, CASP8AP2, CAST, CAV1, CD109, CFLAR, CLPX, COL28A1, COL4A3, COL6A3, COL7A1, CPAMD8, CRB2, CRIM1, CSN2, CST1,
CST11, CST2, CST3, CST4, CST5, CST6, CST7, CST8, CST9L, CST9LP1, CSTA, CSTB, CSTL1, CTSC, CTSH, DMWD, EBAG9, EPPIN, FBLN1, FETUB, FN1, FURIN, GAPDH, GBP2, GBP5,
GPC3, HMSD, HRG, HSPD1, ITIH1, ITIH2, ITIH3, ITIH4, ITIH5, ITIH6, KNG1, LCN1, LGMN, LPA, LTF, LXN, MAL, MALT1, MANSC4, MAPK12, MEN1, MIMS1, NAIP, NCSTN, NDUFA13,
NGF, NKX3-1, NLRC4, NLRP1, NLRP12, NLRP3, NLRP7, NOD1, NRDC, OPRPN, OVOS1P, PAPLN, PARK7, PCOLCE, PCOLCE2, PCSK1N, PCSK5, PI3, PINK1, PRNP, PRSS22, PSENEN, PSMD14, PSME1, PSME2,
PSME3, PSME4, PSMF1, PTTG1, PTTG2, PTTG3P, PYCARD, PZP, RARRES1, RECK, RENBP, ROCK2, SERPINA1, SERPINA10, SERPINA11, SERPINA12, SERPINA2, SERPINA3, SERPINA4, SERPINA5, SERPINA6, SERPINA7, SERPINA9, SERPINB1, SERPINB10,
SERPINB11, SERPINB12, SERPINB13, SERPINB2, SERPINB3, SERPINB4, SERPINB5, SERPINB6, SERPINB7, SERPINB8, SERPINB9, SERPINC1, SERPIND1, SERPINE1, SERPINE2, SERPINE3, SERPINF1, SERPINF2, SERPING1, SERPINH1, SERPINI1, SERPINI2, SFRP2, SIMC1, SLPI,
SMR3A, SMR3B, SNCA, SORL1, SPINK1, SPINK14, SPINK2, SPINK4, SPINK5, SPINK6, SPINK7, SPINK9, SPINT1, SPINT2, SPINT3, SPINT4, SPOCK1, SPOCK2, SPOCK3, SPP2, SSPOP, ST20, SVBP, TANK, TFPI,
TFPI2, THBS1, TIFAB, TIMM50, TIMP1, TIMP2, TIMP3, TIMP4, UCHL5, UMODL1, USP14, VCP, VSIR, WDR20, WDR48, WFDC1, WFDC10A, WFDC10B, WFDC11, WFDC12, WFDC13, WFDC2, WFDC3, WFDC5, WFDC6,
WFDC8, WFDC9, WFIKKN1, WFIKKN2, XIAP

Set: GOMF_PEPTIDASE_REGULATOR_ACTIVITY
peptidase regulator activity
Exact source: GO:0061134
